Citrus x paradisi: curated Gene Ontology annotations
Source: UniProt-GOA
Evidence codes: ISS sequence or structural similarity

inositol-3-phosphate synthase activity (molecular function, GO:0004512)
- P42802 (Inositol-3-phosphate synthase): enables, ISS

nucleus (cellular component, GO:0005634)
- P42802: located in, ISS
